modulation
Homo sapiens, Harmonizome dataset GeneRIF Biological Term Annotations

Set type: biological term
Association: gene-biological term associations from literature-supported statements describing functions of genes
Measurement: association by literature curation

Genes (1287):
ABCA1, ABCB1, ABCC1, ABCC2, ABCC8, ABCG2, ACE, ACE2, ACHE, ACKR1, ACSL4, ACTN3, ACTR1A, ADAM10, ADAM9, ADAMTS13, ADAMTS15, ADAR, ADCY10, ADCY7, ADCYAP1, ADGRE2, ADGRG6, ADIPOQ, ADM,
ADORA1, ADORA2A, ADORA2B, ADORA3, ADRA2B, ADRB1, ADRB2, ADRB3, AEN, AGGF1, AGPAT2, AGRP, AGT, AGTR1, AHR, AHSA1, AIFM1, AKAP14, AKR1B1, AKR1B10, AKR1C2, AKT1, ALB, ALCAM, ALDH3A1,
ALDH5A1, ALOX5, ANGPT1, ANGPT2, ANGPTL3, ANGPTL4, ANO1, APAF1, APC, APEX1, APOA1, APOA2, APOA4, APOA5, APOB, APOC3, APOE, APP, APPL1, AQP1, AQP4, AR, ARF1, ARG1, ARHGDIA,
ARHGEF2, ARL1, ARL2BP, ARNT2, ARRB1, ARRB2, ARV1, ASIC1, ATF3, ATF4, ATG16L1, ATM, ATP2A2, ATP2B1, ATP2B4, ATR, AVPR2, AXIN1, AXL, BACE1, BAD, BAG1, BAIAP2, BAK1, BANP,
BAX, BBC3, BCL2, BCL2L1, BCL2L11, BDKRB1, BDKRB2, BDNF, BECN1, BID, BIRC3, BIRC5, BLVRA, BMAL1, BMI1, BMP2, BMP4, BMP7, BRCA1, BRCA2, BRCC3, BRF1, BTN3A1, BTRC, C3,
C5AR1, CA12, CA9, CACNA1B, CACNA1C, CACNA1D, CACNA1H, CACNG2, CALB2, CALCA, CALR, CAPN6, CARD8, CASP1, CASP3, CASP7, CASP8, CASR, CAT, CAV1, CAV3, CBR3, CBX5, CCAR2, CCDC88A,
CCK, CCL17, CCL2, CCL5, CCN2, CCNB1, CCND1, CCNG2, CCR1, CCR5, CD14, CD1C, CD1D, CD24, CD244, CD27, CD274, CD36, CD3E, CD4, CD44, CD63, CD70, CD80, CD81,
CD86, CDC14B, CDC25A, CDC25B, CDC25C, CDC42, CDH1, CDK1, CDK2, CDK5R1, CDKN1A, CDKN1B, CDKN2A, CDKN2B-AS1, CEBPA, CEP126, CETP, CFH, CFLAR, CFTR, CHEK1, CHEK2, CHRM2, CHRM4, CHRNA3,
CHRNA4, CHRNA5, CHRNA6, CHRNB2, CHRNB4, CIRBP, CLCN1, CLCN2, CLDN2, CLDN4, CLOCK, CLU, CMA1, CNIH1, CNR1, CNR2, CNTNAP2, COL2A1, COL4A1, COMT, COP1, COPS5, CPB2, CPM, CPOX,
CR2, CREB1, CREBBP, CREG1, CRH, CRIPTO, CRKL, CRP, CSF2, CSK, CSNK2A1, CSNK2B, CST3, CST6, CTBP2, CTH, CTLA4, CTNNB1, CTNNBIP1, CTNND1, CTSB, CTSS, CXCL10, CXCL12, CXCL2,
CXCL8, CXCR1, CXCR2, CXCR4, CYB5A, CYB5B, CYBA, CYBB, CYP11B2, CYP17A1, CYP19A1, CYP1A1, CYP24A1, CYP27B1, CYP2A6, CYP2C19, CYP2C9, CYP2J2, CYP2R1, CYP3A4, CYSLTR1, CYSLTR2, CYTH2, DAOA, DAPK1,
DAXX, DCST2, DCTN1, DDAH1, DDIT3, DEFB103B, DEFB4A, DEK, DGKQ, DGKZ, DIABLO, DISC1, DKK1, DLC1, DLD, DLG1, DLX5, DLX6, DMD, DNAJA3, DNAJB6, DNM1L, DNM2, DNMT1, DOCK4,
DPP4, DPP6, DRD1, DRD2, DRD4, DSC1, DTL, DTNBP1, DUSP1, DUSP22, DUSP3, DYNLT1, DYRK2, E2F1, E2F6, EDN1, EEF1A1, EFEMP1, EGF, EGFR, EGLN1, EGLN3, EGR1, EID1, EIF2AK3,
EIF4A1, EIF4EBP1, ELANE, ELAVL1, ELK1, ENAH, ENG, ENPP2, ENTREP3, EP300, EPCAM, EPHB4, EPHX2, EPO, ERBB2, ERBB3, ERG, ESCO2, ESPL1, ESR1, ESR2, ESRRA, EZH2, F10, F2,
F2R, F2RL1, F3, F7, F9, FAAH, FABP5, FADD, FAS, FASLG, FASN, FCER2, FCGR3A, FDPS, FECH, FGF14, FGF2, FGF7, FGL2, FHIT, FHL1, FHL2, FILIP1L, FKBP1A, FKBP1B,
FLT1, FLT3, FMR1, FN1, FOSL1, FOXA1, FOXD2, FOXO1, FOXO3, FOXO4, FOXP3, FPR1, FPR2, FSHR, FTO, FURIN, FUS, FXN, GABBR1, GABBR2, GABRA1, GABRB3, GABRG2, GABRR1, GAL,
GAPDH, GATA2, GATA3, GATA4, GATA6, GCLC, GDF15, GDF5, GFI1B, GH1, GHRL, GHSR, GJA5, GLI2, GLP2R, GLRA1, GLRB, GLS, GLS2, GMDS, GNAI2, GNAI3, GNB1, GNB3, GNE,
GNG2, GNGT1, GOLPH3, GP6, GPD1, GPR55, GPRASP1, GPSM1, GRB10, GRB14, GREM1, GRIA1, GRIK2, GRIN2A, GRK2, GRM1, GRN, GSK3B, GSN, GSTM1, GSTM2, GSTP1, GSTT1, H19, H3C15,
H6PD, HABP2, HAX1, HBEGF, HBG1, HCFC1, HCK, HCLS1, HCN4, HCRT, HDAC1, HDAC3, HDAC6, HDAC8, HES1, HEXIM1, HEY1, HEY2, HGF, HHIPL2, HIF1A, HINT1, HIPK2, HLA-A, HLA-B,
HLA-C, HLA-DPA1, HLA-DPB1, HLA-E, HLA-G, HLF, HMBS, HMGA2, HMGB1, HMGB2, HMGCR, HMOX1, HOTAIRM1, HOXA1, HOXA9, HPSE, HRH2, HRH3, HRH4, HS3ST3B1, HSD11B1, HSD17B1, HSF1, HSP90AA1, HSPA13,
HSPA1A, HSPA4, HSPA5, HSPA9, HSPB1, HSPB6, HSPD1, HSPG2, HTR1A, HTR1B, HTR2A, HTR2B, HTR2C, HTR3A, HTR7, HTRA2, HTT, HULC, IAPP, ICAM1, ICMT, ICOS, ID1, ID2, IDE,
IDO2, IFIH1, IFNA1, IFNAR1, IFNAR2, IFNB1, IFNG, IGF1, IGF1R, IGF2, IGFBP3, IGFBP5, IGHMBP2, IHH, IKBKE, IL10, IL10RA, IL11, IL12B, IL13, IL15, IL17A, IL17RA, IL18, IL1A,
IL1B, IL1RN, IL2, IL23A, IL24, IL2RA, IL3, IL33R, IL4, IL5, IL6, IL7, IL9, ILF2, ILF3, INSR, IPO13, IRF1, IRF2, IRF3, IRF5, IRGM, IRS1, ISG15, ITGA2B,
ITGA3, ITGA4, ITGA5, ITGA6, ITGAV, ITGB1, ITGB2, ITGB3, ITGB4, ITPKA, ITPR1, IVL, JAK2, JAM3, JUN, KAT2B, KAT5, KAT7, KCNA2, KCNA3, KCNA4, KCNA5, KCND2, KCND3, KCNE1,
KCNE3, KCNE4, KCNH2, KCNJ1, KCNJ10, KCNJ2, KCNK2, KCNK4, KCNMA1, KCNMB1, KCNN2, KCNN4, KCNQ1, KCNQ2, KCNQ3, KCNQ4, KCNQ5, KDM2B, KDM5A, KDR, KHDRBS1, KISS1, KISS1R, KIT, KITLG,
KLF1, KLF4, KLF6, KLHL24, KNG1, KPNA2, KPNB1, KRAS, KRT18, KRT19, L1CAM, LAMTOR5, LATS1, LCK, LDHA, LDLR, LEP, LGALS1, LGALS2, LGALS3, LHCGR, LIMK1, LPAR1, LPAR3, LPL,
LRP1, LRPAP1, LRRC4, LRRK2, LTBR, LTF, MAOA, MAP2K1, MAP2K2, MAP3K1, MAP3K2, MAP3K20, MAP3K7, MAP4, MAP4K3, MAPK1, MAPK14, MAPK3, MAPK8, MAPK8IP1, MAPK9, MAPKAPK2, MAPT, MBD2, MBL2,
MBOAT4, MC3R, MCL1, MCRS1, MDM2, MECOM, MECR, MEIS1, MELTF, MET, MFN2, MGAT3, MGAT5, MIB1, MIF, MIR1-1, MIR1-2, MIR10B, MIR122, MIR125B1, MIR125B2, MIR130A, MIR130B, MIR133B, MIR137,
MIR143, MIR145, MIR146A, MIR146B, MIR148A, MIR150, MIR155, MIR15A, MIR16-1, MIR17, MIR185, MIR1915, MIR193B, MIR196A2, MIR200C, MIR203A, MIR205, MIR20A, MIR21, MIR210, MIR23A, MIR23B, MIR26A1, MIR299, MIR29A,
MIR30A, MIR30B, MIR31, MIR3148, MIR340, MIR342, MIR34A, MIR370, MIR372, MIR374A, MIR451A, MIR494, MIR495, MIR497, MIR509-3, MIR548B, MIR629, MIR675, MIR762, MIRLET7A1, MIRLET7B, MIRLET7C, MLXIPL, MMP1, MMP12,
MMP13, MMP14, MMP2, MMP23A, MMP3, MMP7, MMP8, MMP9, MNT, MPL, MPO, MSH2, MSH6, MSN, MST1R, MSTN, MT2A, MTA1, MTHFR, MTOR, MUC2, MVP, MX1, MYBL2, MYC,
MYCN, MYD88, MYL3, MYLK, MYO7A, MYOCD, MYOD1, NBN, NCAM1, NCF2, NCF4, NCK1, NCOA2, NCR1, NCSTN, NDEL1, NDRG2, NEIL1, NEU3, NEWENTRY, NF1, NFAT5, NFATC1, NFATC2, NFE2L2,
NFKB1, NFKB2, NFYA, NFYB, NHERF1, NLRP6, NME1, NOD1, NOD2, NOS1, NOS2, NOS3, NOTCH1, NOTCH2, NOX4, NOXA1, NPC1, NPEPPS, NPY, NQO1, NR0B1, NR0B2, NR1H2, NR1H3, NR1H4,
NR1I2, NR2C2, NR2F2, NR3C1, NR4A1, NR5A1, NRAS, NRDC, NRG1, NSF, NTRK2, NXPH1, OCLN, OLA1, OPRL1, OPRM1, OS9, OSM, OXT, OXTR, P2RX2, P2RX4, P2RX7, P2RY6, PAIP2,
PAK1, PANK1, PARK7, PARP1, PAWR, PAX6, PBX4, PCID2, PCNA, PCSK1, PCSK9, PDCD1, PDCD10, PDCD1LG2, PDE4D, PDGFB, PDGFD, PDGFRB, PDK4, PEBP1, PECAM1, PER1, PERP, PFN1, PGF,
PGP, PGR, PHB1, PHOX2A, PHPT1, PI4KA, PI4KB, PICK1, PIK3CA, PIK3CG, PIM1, PIN1, PIR, PITX1, PKHD1, PKP1, PLAGL1, PLAGL2, PLAT, PLAU, PLAUR, PLCG2, PLD1, PLG, PLK1,
PNOC, PNPLA3, POLG, PON1, PORCN, POT1, POU5F1, PPARA, PPARD, PPARG, PPARGC1B, PPIB, PPOX, PPP1R2, PPP2CA, PPP2R2B, PPRC1, PQBP1, PRDX3, PRKAA1, PRKAA2, PRKAB1, PRKACA, PRKAR1A, PRKCA,
PRKCD, PRKCE, PRKCZ, PRKD2, PRKDC, PRKN, PRL, PRMT1, PRNP, PROC, PRSS8, PRTN3, PSAP, PSEN1, PSENEN, PTEN, PTGES, PTGFR, PTGIR, PTGS2, PTH, PTH1R, PTHLH, PTK2, PTK2B,
PTPA, PTPN1, PTPN11, PTPN6, PTTG1, PTX3, PXN, PYY, RAB4A, RABAC1, RAC1, RACK1, RAD51, RAD9A, RADIL, RANBP2, RAP1A, RAP1B, RAPGEF3, RARA, RARB, RASGRP1, RASIP1, RASSF1, RB1,
RBL2, RBM3, RBP1, RBP4, RCAN1, RCOR1, RDX, RECQL5, RELA, RELN, REST, RETN, RFC2, RGS2, RGS3, RGS5, RHOA, RHOB, RHOH, RIPK2, RLN3, RNASE7, RNF139, ROBO4, ROCK1,
ROCK2, ROMO1, RPS19BP1, RPS6KA2, RPS6KA3, RPS6KB1, RPS7, RPSA, RRM1, RSF1, RUNX2, RUNX3, RXFP3, RXRG, RYR2, RYR3, S100A10, S100A12, S100A4, S100A6, S100A8, S100A9, S1PR1, S1PR5, SAA1,
SAFB, SASH1, SCD5, SCG3, SCN1B, SCN4A, SCN5A, SCN8A, SCTR, SDC2, SEC14L2, SEC61B, SELE, SEPHS1, SERPINA6, SERPINA7, SERPINB2, SERPINC1, SERPINE1, SERPINF1, SERPING1, SETD7, SETDB1, SFTPA1, SFTPA2,
SGK1, SGTA, SH2B1, SH2B3, SH3KBP1, SHC1, SHC3, SHH, SIGLEC9, SIGMAR1, SIN3B, SIRT1, SIRT2, SIRT3, SKP2, SLC10A2, SLC11A2, SLC12A4, SLC12A6, SLC12A7, SLC15A2, SLC16A4, SLC18A2, SLC1A3, SLC1A6,
SLC20A1, SLC25A20, SLC26A5, SLC2A1, SLC2A10, SLC2A3, SLC2A5, SLC34A1, SLC38A1, SLC4A4, SLC5A5, SLC6A3, SLC6A4, SLC7A1, SLC9A1, SLC9A3, SLIT2, SLPI, SMAD1, SMAD2, SMAD3, SMAD5, SMAD6, SMN1, SMN2,
SNAI1, SNAPIN, SNCA, SNX27, SNX33, SOCS1, SOCS3, SOD1, SOD2, SORT1, SOX17, SOX9, SP1, SP3, SPHK1, SPHKAP, SPOP, SPRY1, SPRY4, SPTBN1, SQSTM1, SRC, SREBF1, SREBF2, SRF,
SRSF1, SRSF3, SRSF6, ST6GAL1, STAP2, STAR, STAT2, STAT3, STAT5B, STIM1, STK26, STK4, STMN1, STUB1, STX1A, SUB1, SUMO1, SYMPK, TAAR1, TAAR2, TAC1, TACR1, TACSTD2, TBCB, TBK1,
TBX21, TCF3, TERF2IP, TERT, TFAP2A, TFAP2B, TFPI, TFPI2, TFR2, TGFB1, TGFB3, TGFBI, TGM1, TGM2, TH, THBS1, THBS2, THRB, TIMP1, TIMP3, TJP1, TLR2, TLR3, TLR4, TLR7,
TLR8, TLR9, TMED10, TMEM8B, TMPRSS6, TNC, TNF, TNFAIP3, TNFRSF10A, TNFRSF10B, TNFRSF11A, TNFRSF11B, TNFRSF13B, TNFRSF13C, TNFRSF17, TNFRSF1A, TNFRSF6B, TNFSF10, TNFSF11, TNFSF12, TNFSF13, TNFSF13B, TNFSF15, TNNC1, TNNI3,
TOP1, TOP2A, TP53, TP53INP1, TP63, TP73, TPCN2, TPH1, TPH2, TPMT, TRAF2, TRAF3, TRAF6, TRIB1, TRIM28, TRPA1, TRPC1, TRPM8, TRPV1, TRPV3, TSC22D3, TSG101, TSHR, TSLP, TSPO,
TWIST1, TXN, TXNDC5, TYMS, TYR, UBAC2, UBE2I, UBIAD1, UCN, UCN2, UCN3, UCP1, UCP2, UGCG, UGT1A4, UMOD, UNC5B, UQCC1, USP15, USP17L9P, USP4, VAPB, VASH1, VAV1, VCAM1,
VDAC1, VDR, VEGFA, VHL, VIP, VSTM2L, VTN, VWF, WASL, WEE1, WLS, WNK2, WNT2B, WNT3A, WNT5A, WRN, WWOX, XBP1, XDH, XIAP, XPA, XRCC5, XRCC6, XYLT1, YAP1,
YBX1, YWHAB, YWHAQ, YY1, ZAP70, ZBED3, ZBTB7A, ZEB1, ZFP36, ZNF385B, ZNF622, ZNF804A
